Organism: Danio rerio
Source: ZFIN single-gene phenotypes, by affected structure or process
Aspect: biological process

Genes whose perturbation gives this phenotype (1):
- gh1 (growth hormone 1): (delayed) gh1<umo9/+> (AB) ZDB-PUB-190123-5

Phenotype: seminiferous tubule development
The reproductive developmental process whose specific outcome is the progression of the seminiferous tubule over time, from its formation to the mature structure. Seminiferous tubules are ducts located in the testicles, and are the specific location of meiosis, and the subsequent creation of gametes, namely spermatozoa.
Identifier: GO:0072520
Parent terms: is a tube development; is a reproductive structure development; is a animal gross anatomical part developmental process; part of male gonad development
